GO term: L-methylmalonyl-CoA metabolic process
Species: Canis lupus familiaris
Database: Gene Ontology annotations
Description: The chemical reactions and pathways involving L-methylmalonyl-CoA, the L-enantiomer of 2-carboxypropanoyl-CoA. S-methylmalonyl-CoA is an intermediate in the beta oxidation of odd-numbered fatty acids in animals.
Identifier: GO:0046491
Synonyms: L-methylmalonyl-CoA metabolism
Parent terms: is a acyl-CoA metabolic process
Aspect: biological process
Evidence codes: IBA biological aspect of ancestor; IEA electronic annotation

Genes annotated directly (1):
- MCEE (methylmalonyl-CoA epimerase): involved in, IBA; IEA
